RL
Homo sapiens, Harmonizome dataset DepMap CRISPR Gene Dependency

Link: https://depmap.org/portal/cell_line/ACH-000371
Set type: cell line
Association: gene-cell line associations by sensitivity of cell line to gene knockdown
Measurement: relative cell proliferation

Genes (488):
POU2F2, CYTIP, DOCK2, REEP4, STK26, CHM, ATOX1, PYHIN1, ELMO1, CYB561A3, PTPRCAP, PHEX, FNIP1, GIT2, AIFM2, STRBP, PLA2G2A, PNPLA5, GPR39, ESRRB, ECHS1, ITSN2, PCGF3, CYTH1, GSS,
TAOK2, CLK3, MS4A10, SRPK1, NCKAP1L, GNAI2, NR2C2, GAPVD1, MEF2B, RNF121, STX1B, BCL6, ANKH, CCL13, ATP7A, LCE3E, PAX5, NDRG4, CD19, RAB5IF, GPR37, AAR2, PENK, FLAD1, RNFT2,
POU2AF1, PDHA1, DENND1A, TMEM161B, SLC5A2, FRG1, ALAD, ZNF592, EBF1, AKT2, NUP37, GALR1, PIM2, OR52B6, TGIF2, VASP, SRM, KCTD5, RPRM, EHD4, FBXO7, RASGRP3, SLC38A1, ITGAX, OR52D1,
HDAC7, SLC4A1AP, SH3GL1, NCDN, CST3, CCDC97, PPOX, TRMT9B, ZNF705G, ZNF212, FLCN, SPPL2C, TMEM130, TAOK3, PDHB, SP3, LPCAT1, LEO1, ARMC1, GNAO1, IPMK, FAM222A, TSC1, ITGAE, ACSL4,
IRF8, HAPLN4, XPNPEP3, RHBDL3, PAWR, EZH2, CLTCL1, XCL1, NRSN1, LIPJ, SAPCD1, NEB, IKZF1, SOWAHB, JADE2, IGFBP1, FCHO1, ZNF512B, RER1, OR10Z1, PCDH10, NUCKS1, CDC50A, COX6A2, ITGAD,
ZNF536, H1-5, PGP, MTERF4, ZNF829, LRP8, SRGAP3, GJB4, SLITRK6, MPC2, GAMT, ELF1, FDFT1, HR, AOC3, ACOD1, AP3D1, SYNJ1, SYNE3, DMAC1, CCDC47, PIAS1, SLC16A8, DSPP, PPP1R13L,
TMEM147, JARID2, MAPK14, TENM4, SMIM8, SLC25A1, CDRT15, OR7C1, PAQR7, ZSCAN20, NFE2L1, SPAG7, COX14, CCDC32, ACY3, SLC16A11, ARX, G3BP1, GUCA2A, ECSIT, MED13, MRPL13, CCDC88C, FH, IGSF3,
CNGA3, CELA3B, CYRIB, ATG13, HSD11B1, SV2C, LPCAT3, CCL4, GBX1, TTC7A, AP3B1, DMKN, SLFN13, KRTAP5-9, WNT3, CNBP, CD79B, FBXL8, MTCH2, MICAL3, GP1BB, PLEKHG6, PAK2, RTP3, GTSE1,
IREB2, GDI2, CNTFR, NOL3, SLCO4C1, PRSS36, ZC3H3, FUBP1, CPOX, ACAD9, IQCF2, MBNL1, SUMO3, FAM185A, WAS, XRCC1, DOT1L, ITPK1, NDUFA3, ATPAF2, RBM26, CFAP206, OR10G9, RAPGEF3, PPCDC,
SLC2A14, LYPD1, TTC16, BAZ1A, CCR7, PDSS2, LHX1, GRIN1, GUSB, CFAP157, KRTAP10-11, BSX, ATP2B1, PLS1, ACTC1, GPC5, OR5B17, ZNF561, MED23, ARF6, SCO1, EBPL, GCLC, FASTKD5, CASS4,
CNTNAP5, OR4S1, VPS33B, SMS, MARCHF1, ZNF517, OR10H5, NSRP1, LCP1, NUDT15, EXOC6, CREBBP, MEIS1, AFAP1L1, FFAR1, COQ3, DHX35, MS4A8, NDUFV2, GRSF1, SPR, CPNE4, MRPL22, ELOA, PYM1,
IGF1, ZNF559, CHST4, KRTAP9-8, CLPP, NXPH2, ARID3B, CFAP300, TSC2, OR7D4, SGSM2, EMP2, NIT2, GARNL3, SEPTIN6, EDNRB, OR4F15, PET117, ITGA2B, DENND4A, NMS, SUGP2, CCND3, MRPL40, USP49,
TMEM92, PRUNE1, ZFP3, IQCF5, GALNT10, FUT5, ZSCAN25, MCAT, RNF213, TTLL7, PCDHAC2, SP6, MCIDAS, COL5A3, C5orf52, KDSR, CAMK1, SLC26A9, OR5AK2, CARS2, AGPAT5, NDUFA7, RUSF1, CNOT12, KHSRP,
MICOS13, CPLX2, CD300C, SYNGAP1, SLC32A1, HS3ST3A1, IDI1, GTPBP8, ME2, UBE2G2, ZNF398, NDUFA1, SPPL2A, VDR, DPPA2, SMOX, RASSF4, KRTAP10-8, OLFML2A, EFNA2, PLA2G3, ATP1B3, ZFAT, GON4L, FNDC8,
DNAJB11, RSAD2, ADCK5, HK2, MAPKAP1, ZMYND8, SENP5, RILPL1, VPS39, TADA1, SUN5, INTS13, H3C12, VPS53, EGLN2, CACNA1A, DARS2, GPATCH1, DNAI3, PSME4, AIP, DERL1, TMEM63B, APC, KRTAP13-1,
TMEM221, DHX57, PTMS, COX18, EPHA10, ASPM, C12orf43, GXYLT1, PITRM1, PPL, KIAA0319, ZNF565, CLIP4, ALDH1B1, PIGG, SLC35G5, FIMP1, ZEB1, APLP1, DPH2, SMARCD1, SUPT7L, CYP27C1, COQ6, LRIT2,
LIPE, OR2B3, NNT, DOCK6, MTERF3, CLDN10, KRABD5, NMNAT1, CYLC1, SMC1B, TLDC2, REXO2, CNTN1, HSF2, OR7G2, COQ7, GGN, OR10Q1, PARD6G, RRAGC, UBE2J1, DDX39A, EED, HMBS, NDUFA10,
OR5AU1, UBXN6, COX10, SPANXN1, SLC9A4, POLM, IL1R2, CYB5B, UBXN4, CEPT1, ZC3H4, CPT1C, IGSF22, KRT18, MAGEB3, NDUFAF7, FLI1, CLDN19, CCL1, ZSCAN10, ZNF479, MEN1, MRM2, TAF5L, PRDM12,
SREBF2, SNRPA, KIF16B, AAGAB, HACL2, TFB1M, ANGPTL1, EZH1, ZNF251, RAB43, OR5AN1, ASAH2, PRAMEF12, CD59, HARS2, TIMMDC1, ASS1, MRPS2, EVPL, MTRFR, SLC17A6, TPRN, LRRTM1, MAP3K4, TRNAU1AP,
TADA3, TAF13, ST6GAL2, CTAGE1, MEMO1, MAGT1, HEXIM1, FAM193A, RTN4IP1, LIPT1, MLLT1, SPRING1, YWHAG
